GO term: central nervous system projection neuron axonogenesis
Species: Mus musculus
Database: Gene Ontology annotations
Description: Generation of a long process of a CNS neuron, that carries efferent (outgoing) action potentials from the cell body towards target cells in a different central nervous system region.
Identifier: GO:0021952
Parent terms: is a central nervous system neuron axonogenesis
Child terms with annotated genes: corpus callosum morphogenesis (8); corticospinal tract morphogenesis (10); anterior commissure morphogenesis (8); spinal cord ventral commissure morphogenesis (3)
Aspect: biological process
Evidence codes: IBA biological aspect of ancestor; IDA direct assay; IEA electronic annotation; IGI genetic interaction; IMP mutant phenotype

Genes annotated directly (13):
- Ephb3 (Eph receptor B3): acts upstream of or within, IDA (occurs in retina) PMID:12971893 | involved in, IEA
- Chrnb2 (cholinergic receptor nicotinic beta 2 subunit): acts upstream of or within, IMP (occurs in retinal ganglion cell; occurs in superior colliculus) PMID:11344259; IMP (occurs in retinal ganglion cell; occurs in lateral geniculate nucleus) PMID:11344259; IMP (occurs in CNS neuron (sensu Vertebrata); occurs in lateral geniculate nucleus) PMID:14687550; IMP (occurs in CNS neuron (sensu Vertebrata); occurs in lateral geniculate nucleus) PMID:15608630
- Nr4a2 (nuclear receptor subfamily 4, group A, member 2): acts upstream of or within, IMP PMID:10585298
- Kifbp (kinesin family binding protein): involved in, IBA
- Dcx (doublecortin): acts upstream of or within, IGI with Dclk1 PMID:16387638
- Sptbn4 (spectrin beta, non-erythrocytic 4): acts upstream of or within, IMP PMID:17197442 | involved in, IBA
- Dclk1 (doublecortin-like kinase 1): acts upstream of or within, IGI with Dcx PMID:16387638
- Mycbp2 (MYC binding protein 2, E3 ubiquitin protein ligase): acts upstream of or within, IMP (occurs in motor neuron; occurs in spinal cord) PMID:18031680 | involved in, IMP PMID:17901218
- Epha4 (Eph receptor A4): involved in, IEA
- Ephb1 (Eph receptor B1): acts upstream of or within, IDA (occurs in retina) PMID:12971893; IMP (occurs in optic tract) PMID:12971893 | involved in, IEA
- Prdm8 (PR domain containing 8): acts upstream of or within, IMP (occurs in hippocampal commissure) PMID:22284184
- Bhlhe22 (basic helix-loop-helix family, member e22): acts upstream of or within, IMP (occurs in hippocampal commissure) PMID:22284184
- Ephb2 (Eph receptor B2): acts upstream of or within, IMP (occurs in retina) PMID:12971893

Further genes annotated to more specific terms (19):
- Adarb1 (adenosine deaminase, RNA-specific, B1)
- Cdh11 (cadherin 11)
- Dcc (DCC netrin 1 receptor)
- Draxin (dorsal inhibitory axon guidance protein)
- Fbxo45 (F-box protein 45)
- Gli2 (GLI-Kruppel family member GLI2)
- Grcc10 (gene rich cluster, C10 gene)
- Nfib (nuclear factor I/B)
- Nin (ninein)
- Nr2e1 (nuclear receptor subfamily 2, group E, member 1)
- Pafah1b1 (platelet-activating factor acetylhydrolase, isoform 1b, subunit 1)
- Plxna4 (plexin A4)
- Scn1b (sodium channel, voltage-gated, type I, beta)
- Slit2 (slit guidance ligand 2)
- Spg11 (SPG11, spatacsin vesicle trafficking associated)
- Szt2 (SZT2 subunit of KICSTOR complex)
- Tsku (tsukushi, small leucine rich proteoglycan)
- Wdr47 (WD repeat domain 47)
- Zeb2 (zinc finger E-box binding homeobox 2)
